# 3-hydroxyacyl-CoA dehydratase activity

Organism: Homo sapiens
Source: miEAA, miRPathDB GO Molecular function mature

microRNAs (1):
- hsa-miR-607
